# chromatin DNA binding

Organism: Candida tropicalis MYA-3404
Source: Gene Ontology annotations
Aspect: molecular function
Evidence codes: IEA electronic annotation

Binding to DNA that is assembled into chromatin.

Genes annotated directly (1):
- SNF2 (SWI/SNF catalytic subunit): enables, IEA

Identifier: GO:0031490
Parent terms: is a DNA binding; is a chromatin binding
